Setd5
Mus musculus, miEAA, miRTarBase mature

microRNAs (3):
mmu-miR-451a, mmu-miR-7b-5p, mmu-miR-30e-5p
